Organism: Homo sapiens
Source: Human Reference Atlas ASCT+B tables
Organ: bone marrow

Gene markers (7):
- HBA2 (hemoglobin subunit alpha 2)
- ADIPOR1 (adiponectin receptor 1)
- HBB (hemoglobin subunit beta)
- BPGM (bisphosphoglycerate mutase)
- ALAS2 (5'-aminolevulinate synthase 2)
- DCAF12 (DDB1 and CUL4 associated factor 12)
- HBG1 (hemoglobin subunit gamma 1)

Protein markers (6):
- CD45-
- CD36lo
- CD71+
- CD235ahi
- CD117-
- CD105-

Cell type: late erythroid, bone marrow
Located in: Bone marrow
